Organism: Macaca mulatta
Source: Gene Ontology annotations
Aspect: biological process
Evidence codes: IEA electronic annotation; ISS sequence or structural similarity

Genes annotated directly (3):
- HYAL1 (hyaluronidase 1): involved in, IEA; ISS
- HYAL2 (hyaluronidase 2): involved in, IEA; ISS
- PTGIS (prostaglandin I2 synthase): involved in, IEA; ISS

Genes annotated directly: involved in, IEA (22):
- ADAMTS12 (ADAM metallopeptidase with thrombospondin type 1 motif 12)
- ADAMTS7 (ADAM metallopeptidase with thrombospondin type 1 motif 7)
- ANKRD1 (ankyrin repeat domain 1)
- CACTIN (cactin, spliceosome C complex subunit)
- CCL5 (C-C motif chemokine ligand 5)
- CXCL8 (C-X-C motif chemokine ligand 8)
- DAB2IP (DAB2 interacting protein)
- GBP3 (guanylate binding protein 3)
- HAS2 (hyaluronan synthase 2)
- HIF1A (hypoxia inducible factor 1 subunit alpha)
- HYAL3 (hyaluronidase 3)
- MAPK11 (mitogen-activated protein kinase 11)
- MAPK13 (mitogen-activated protein kinase 13)
- NKX3-1 (NK3 homeobox 1)
- NLRP7 (NLR family pyrin domain containing 7)
- NR1D1 (nuclear receptor subfamily 1 group D member 1)
- PYCARD (PYD and CARD domain containing)
- RELA (RELA proto-oncogene, NF-kB subunit)
- SFRP1 (secreted frizzled related protein 1)
- SOX9 (SRY-box transcription factor 9)
- TANK (TRAF family member associated NFKB activator)
- USP10 (ubiquitin specific peptidase 10)

Further genes annotated to more specific terms (20):
EGR1, IKBKB, IL1B, IL1R1, IL1RAP, IRAK1, IRAK2, IRAK3, IRAK4, MAP3K7, MAPK3, MYD88, NFKBIA, PLCB1, RPS6KA4, RPS6KA5, ST18, TNIP2, TOLLIP, TRAF6

GO term: cellular response to interleukin-1
Any process that results in a change in state or activity of a cell (in terms of movement, secretion, enzyme production, gene expression, etc.) as a result of an interleukin-1 stimulus.
Identifier: GO:0071347
Synonyms: cellular response to IL-1
Parent terms: is a response to interleukin-1; is a cellular response to cytokine stimulus
Child terms with annotated genes: interleukin-1-mediated signaling pathway (21)
